Organism: Homo sapiens
Source: Human Protein Atlas

Genes (8):
- AZU1 (azurocidin 1)
- HGF (hepatocyte growth factor)
- HP (haptoglobin)
- HPR (haptoglobin-related protein)
- PAMR1 (peptidase domain containing associated with muscle regeneration 1)
- PROZ (protein Z, vitamin K dependent plasma glycoprotein)
- PRSS35
- PRSS54

Gene class: Serine protease homolog
